Gene set: chrnb2
Organism: Homo sapiens
Source: Harmonizome dataset GeneRIF Biological Term Annotations
Set type: biological term
Association: gene-biological term associations from literature-supported statements describing functions of genes
Measurement: association by literature curation
cholinergic receptor, nicotinic, beta 2 (neuronal). Neuronal acetylcholine receptors are homo- or heteropentameric complexes composed of homologous alpha and beta subunits. They belong to a superfamily of ligand-gated ion channels which allow the flow of sodium and potassium across the plasma membrane in response to ligands such as acetylcholine and nicotine. This gene encodes one of several beta subunits. Mutations in this gene are associated with autosomal dominant nocturnal frontal lobe epilepsy. [provided by RefSeq, Jul 2008] (NCBI Entrez Gene Database, 1141)

Genes (4):
CHRNA2, CHRNA3, CHRNA4, CHRNB2
